Transcription factor: FOXA1 (forkhead box A1)
Organism: Homo sapiens
Source: ChEA3, ReMap ChIP-seq library
Content: genes near the strongest ChIP-seq peaks of the factor, merged over experiments

Putative targets (1450):
RNU6-450P, MIR21, RNU7-195P, ADGRG6, TM4SF1, TM4SF1-AS1, ZMYND8, CHD2, MIR3175, TTC6, FOXA1, GRHL2, IRF2BPL, RNU7-107P, SLC38A2, LINC02288, IRF2BP2, HES1, SEMA3C, RN7SL215P, CHASERR, ASPH, MIR4470, C1orf116, MIR4505,
CD55, LINC02067, PFKFB2, ZNF217, TXNIP, MALAT1, RNU6-742P, RHOB, FAM174B, DSTN, USP3, BFSP1, MTUS1, MIR5188, RN7SL706P, UBC, ELL2, DNAJC5B, LINC02099, LINC00589, ADD3, RN7SKP69, MIR4714, ATXN1, LGALS8,
MED13L, KRT7, ERRFI1, PDLIM5, PARD6B, TFPI, MIR5197, RNU6-927P, ANKRD40, EHF, EFNA1, SDC4, MIR326, MLPH, AMIGO2, MIR4450, MIR6076, PCED1B, CAPZA2, XBP1, NEBL-AS1, ARRB1, TM7SF2, NEBL, TLE3,
LINC00862, MIR8066, ABALON, MIR548C, RAPGEF5, MIR1208, KTN1-AS1, ADD3-AS1, PBOV1, CUEDC1, MIR4429, LGALS8-AS1, UGCG, STOM, AHNAK, HERC3, KLF6, EFNA5, AHCYL1, LINC01977, RICTOR, KRT7-AS, PDCD4, BCL2L1, CALM2,
PDCD4-AS1, LINC00184, TIPARP-AS1, RNU6-1336P, TM9SF3, LINC01818, LURAP1L-AS1, AFF1, RNA5SP44, SEMA4B, ZNHIT2, HJV, PLD1, TIPARP, SALRNA1, CDKN1B, FLNB, H2AC7, H2BC7, UGDH, RNU6-958P, ZMIZ1, UGDH-AS1, RASSF3, DRAIC,
H3C4, KRT86, GALNT3, LINC00592, HERC4, LINC02874, MIR135A2, SP3, ABHD2, RN7SL563P, C6orf141, SLC50A1, EPB41L4B, SH3RF1, RN7SL346P, H4C5, BCL6, ZMIZ1-AS1, MIR6811, NDUFV2, DLEU2, LMCD1, YOD1, LRIG1, HGD,
FOS, ARID1A, ITPRIPL2, TMEM123, PRR34-AS1, MIRLET7BHG, SH2D4A, PRR34, SLC25A36, USP25, SPOPL, ANXA1, ANXA2, MIR1293, MAT2A, CAPN9, RNU6-1093P, JARID2-AS1, LNX2, DSP, MIR5581, RNA5SP165, MIOS, RAD23B, RASEF,
POLR1D, MRPL49, MIR4799, RNU6-563P, FAU, ITGB1-DT, ZNF281, TLE1, RNU7-14P, NEAT1, APOLD1, LUC7L3, DUSP16, KMT2E-AS1, KMT2E, GRAMD2B, LINC01004, LURAP1L, EID3, NAALADL2-AS3, RNU6-886P, COL2A1, CXADR, PLEKHF2, RN7SKP244,
RNU6-497P, LINC00899, TNS3, VPS37C, MIR1204, RNA5SP84, LINC02541, NT5DC3, PTEN, PTPN21, JARID2, H4C4, TTC33, KLLN, H2BC8, RN7SL30P, RNU7-54P, H2AC8, RGMB-AS1, MIR6747, IP6K3, PVT1, S100P, CBX4, MIR612,
MAPK10, PTPN13, SCAANT1, H4C11, CALML3, SLC7A13, PDK4, CDH26, NCOA3, MIR6732, TP53INP1, H4C12, BFSP2-AS1, COMMD3-BMI1, NIBAN2, COMMD3, CALML3-AS1, ARID5B, RPLP1, KCTD3, EXPH5, RNU6-128P, S100A10, MPC2, SGMS1-AS1,
DDI2, DCAF6, IQGAP2, HEXIM1, BMI1, H2BC14, ATP9A, H2AC14, SGMS1, MIR3150BHG, RNU6-1008P, MIR3150B, CTBP2, LINC02481, RNU6-1328P, CCNL1, TNFSF10, HOXC-AS1, NAIF1, SLC25A25, HOXC-AS2, AGR3, HOXC9, VEZF1, HOXC6,
MIR196A2, HMGCS2, RNA5SP429, COLCA1, MRFAP1L1, SCARB1, PPP1R3D, STEAP2-AS1, NRP1, MIR5691, ARHGAP12, WWP1, H2BC15, DPM3, RN7SL16P, ELOVL2, NPTN, ITPRID2, UTRN, RDX, MAML3, SIAH2-AS1, ANKRD12, MIR1469, PPM1H,
H2AC15, ATAD1, ELOVL2-AS1, CATSPERH, RNU1-108P, VPS51, H2BC12, SNORA70E, MIR4729, THUMPD3-AS1, RNU4-22P, H2AC12, TOB1, CASD1, ADRB2, SETD5, SEL1L, NDUFV2-AS1, MIR3143, PGCKA1, H3C10, NUMB, SLC19A2, AGR2, HOXC-AS3,
CITED2, TOB1-AS1, ABLIM3, HEXIM2, H4C9, RGMB, HOXC10, RN7SL398P, ERN1, RN7SL277P, MIR4654, RSBN1L, HOXC8, APTR, ABCC11, H3C6, LINC01354, SCARB2, FAM47E, RNU2-13P, GPD1L, YPEL2, RN7SKP223, HSPB1, LRATD2,
EDEM3, BACH1, RNA5SP209, LINC00189, MBNL1-AS1, ACSL3, SYS1, H2AC11, SIAH2, PHLDA1, ZC3H12A, BLOC1S4, H2AC6, H2BC11, ZDHHC7, THBS1, EGOT, LITATS1, H2BC4, ANK3, TTC39C-AS1, PAWR, H2AC13, RNA5SP85, RNU4-47P,
RNU6-1092P, SPATS2L, IER5, RN7SL163P, FAM217B, PPM1A, SYCP2, MANCR, H2BC13, CNOT2, PPP1R14D, RNU7-28P, ERO1A, ZSWIM6, ADAMTSL4-AS1, CAPN2, MAP3K20, LINC00880, KLF9, SIX1, RNU6-42P, MIR2110, CCDC186, MEGF9, TMEM78,
TMEM245, RNU7-94P, TBC1D30, PCAT1, ASB13, RNU6-11P, HOXC4, ELF3-AS1, MANBA, DHCR24, EEF1G, AP2S1, LINC01348, LINC00111, THRAP3, MCL1, TDRD1, MARK2, RNU1-133P, RNU2-31P, RNU7-179P, THRB-AS1, GMFB, ACTN4, DENND4A,
PPM1D, HEPACAM2, THRB, FOXP1, LINC02389, EXT1, LRP11, MIR4633, SYS1-DBNDD2, RNU1-52P, OTUD7B, RN7SKP289, MIR4804, KLHDC8A, KIAA0408, CD2AP, NKIRAS1, NEDD4L, RNU6-733P, AGFG1, FBXO32, FOXP1-IT1, SPTSSB, TUBD1, TLCD5,
ISOC1, DCP2, G2E3-AS1, MYPN, SORL1, SEMA3E, RNU6-653P, BCAS1, SNHG25, RN7SL600P, CDH1, SNORD104, CNIH3, HBP1, LINC02324, INTS12, MIR6751, RPS6KB1, SNORA50C, CALML5, RNU6-608P, LONP2, RN7SL737P, TAX1BP1, SNX31,
TMSB4X, EEIG1, MIR4296, SLC7A11, NR1D2, CBX8, IQCJ-SCHIP1-AS1, RAB4A, LINC01339, RNVU1-34, UQCC2, RNF139, H3C2, WEE1, RNF139-DT, TLCD1, ABCC5-AS1, EDN1, NR2F2-AS1, PPP1CB, COBLL1, TXK, H4C2, MAST4-AS1, LINC01526,
PHLDB2, MSMB, SMAD3, ZC3H14, LINC00705, TES, ECH1, FILIP1L, INSIG2, H2AC4, MBOAT1, RN7SL849P, NPNT, SGPL1, ARID2, RAB30, RAB30-DT, MIR29B2, TMEM212, MIR620, ARHGEF12, WDR26, DHX15, RN7SL473P, DOP1B,
MIR30A, HMGN4, DNAJC17, YWHAQ, ZFYVE19, NEK8, SPDEF, TNRC18, SNORD127, CP, ARRDC3-AS1, YAP1, DOP1A, MIR29C, UBE3D, MIR629, NRIP1, CDCA7L, TOGARAM1, RNU11-6P, PSMC6, MGST1, ELK4, NAV2-AS2, ZFP36L1,
SOX13, VILL, ELF3, ARHGAP32, B3GNT6, TMED10, APMAP, YWHAZ, NR2F2, POU2AF3, MIR4756, CBR3-AS1, TRAF4, KTN1, SPINT1, TFF1, SPINT1-AS1, H2BC5, RN7SL445P, LINC01220, GPRC5A, RNU7-55P, LINC00886, RNU6-1048P, ZNF608,
CCN1, LINC01792, H2BC6, SLAIN2, FEM1B, CHPT1, NR1D1, ARHGAP5-AS1, RN7SL455P, RNU6-925P, LINC02410, C6orf132, TTC39C, RHOH, PDE8B, CEP15, RNY1P16, SPINK14, SNORD4B, PUM2, CYB5A, RNU6-1020P, ESR1, SNORD42A, OSR2,
PRRC2B, HOTAIR, ARRDC3, ARHGAP5, CBR3, MIR1302-4, KAT6B, DDAH1, MIR3165, ZFPL1, LINC02122, LINC02101, OLMALINC, ATP8B1, ANG, CDCA5, RNASE4, H1-4, UAP1, OSGIN2, ALDH3A2, MIR26A1, SRGAP1, SESN1, DUSP6,
SLC39A6, GLUL, BZW2, ELP2, DUSP1, ODC1, SNORD4A, PREX1, SYNJ2-IT1, VPS50, CEP57L1, LACTB2, ANKMY2, XKR9, TCP11L2, ZNF652, RN7SL803P, LINC01151, TSPAN15, CDK17, PKP4-AS1, MIR30C2, HACL1, RN7SL237P, ASXL1,
LINC02412, CT62, LRCH1, RN7SL869P, MLLT3, MIR4680, PERP, POU2F1, MIR5580, TMPRSS2, ARHGAP35, ELOVL5, TRIM7, RBM39, LINC01962, JAK1, H1-3, SYNJ2, PRICKLE2-AS3, PDE6A, STK3, RN7SL78P, AGAP1-IT1, FOXQ1, LARP1,
TPX2, RORA-AS1, ICE2, RN7SL636P, TSC22D2, ARHGEF38-IT1, MIR3139, PER1, RAP1B, TMEM135, BTD, CIBAR1, UPK2, HOXA4, STRN, GPR19, PLCD3, PTBP3, BCL9L, H4C1, HIF1A-AS1, SNORD42B, HOXA-AS3, KRT19, SNORA80B,
ATG12, SCYL1, AP3S1, MACIR, TENT5C, BAIAP2L1, ATP1B1, MKLN1-AS, CLMN, RNU7-181P, WSB1, JMJD1C, DRC10, HIF1A, H2BC3, MARCHF10, MIR4522, CCN2, PRKAA1, KRT18, LRTOMT, TPCN1, CADM1, REEP3, PBX3,
SBF2, SCFD1, BTF3, ELOVL7, TBL1XR1, ACBD4, NUMA1, CREB3L4, HNRNPL, TFF2, ARHGAP24, RN7SL685P, HOXC11, SLC39A1, TMEM60, MEAF6, PHTF2, MAFF, G2E3, ARF6, KRT8, HEATR5A, RN7SL820P, LINC02292, RARA,
MB21D2, OVAAL, SYVN1, IGF1R, THSD4, CIBAR1-DT, TSPAN5, DAAM1, RPL23A, ZBTB25, MAGI1-IT1, MIR5705, PIK3CA, SLC25A13, PIGC, H3C3, MIR1252, MIR3128, FEM1C, UBL3, MIR5194, H3C1, CFAP69, MIR561, CAMSAP2,
LNX1-AS2, NUAK2, SLC48A1, DSCAM-AS1, PRR15L, ADM, ARHGAP26-IT1, LINC01090, ZMYND11, RAB20, LINC02058, HOXA5, VAMP2, ZBTB1, SLC26A2, RNU6-392P, ARMH4, PSMA3-AS1, ARID4A, LGI1, EPAS1, LINC01802, DENND1B, NAA20, RNA5SP195,
TRIB3, PCED1B-AS1, CMBL, HILPDA, RNF43, MIR2276, BRIP1, TMTC2, SNORA11B, NHSL3, SYTL2, RNF145, ATL1, SNORD118, CHD1L, CGRRF1, DUSP10, GNA13, AMPD3, NT5C2, B3GALT5-AS1, MATR3, KLHL8, GPR160, CHST15,
FAM184A, SIL1, TEX14, CCDC6, CNOT8, RN7SKP180, CYTH3, CKAP4, DLGAP1-AS1, MIR4492, RNU6-1187P, DUSP4, PTP4A2, C12orf75, CLDN1, CLDN16, GGCX, RAD51C, VAMP8, RNU6-1234P, FNDC3B, FMO5, MYH9, NAALADL2-AS2, RNU6-1088P,
MYL12A, ARHGAP10, CBLB, RNU6-341P, TGFB2, KIF13B, KRT15, RAB34, LINC01554, METTL27, TMEM107, RNU6-171P, PRDM1, TGFB2-AS1, OSBPL9, TOX3, CTDSP2, ZKSCAN1, C17orf58, BHLHE40-AS1, TANK, RHOBTB3, RASSF10, RN7SL394P, RNU4ATAC11P,
RIPK4, RNU2-39P, TSKU, GNAT3, SIRT4, MIR1284, MESP2, MIA3, APPL2, MIR7705, CYRIB, CERS6, GRB10, LINC02015, MDM2, HOMER1, NADK2, CCDC68, MIR190B, RNA5SP146, BHLHE40, RNU6-952P, LINC01303, MECOM, LINC02289,
PAPSS2, TSPAN13, RBM47, RNU6-1248P, TPM3, H4C8, ATOX1, PPME1, GIPC2, RNU6-157P, SPRED2, SRGAP3, FRAT2, GANC, LIPH, PLOD2, CRIM1, C2CD3, PPP1R15B, CIAO2A, THUMPD3, FAXDC2, SMAD5-AS1, SNX1, LAMC1,
SRSF1, TMEM87A, DNAJB4, RN7SL688P, WNK1, PKIA, FUBP1, RNU6-960P, GLRX2, SNORA70G, FARP2, OTULINL, VIRMA, HOXA6, TM4SF18, SNX5, MGME1, ZFAT, SLC16A10, ETS2, RNU6-990P, LTBR, TRIM41, CLIP1, RNF130,
BIRC3, NVL, LETM2, MIR6737, RNA5SP192, FIRRE, KYNU, MIR4638, TXNDC11, SMAD5, IL6ST, PCF11, TRGV11, PAK4, EVL, LNCAROD, MIR1255A, KLF4, NUDT9, SYDE2, SPAG9, IRS1, WASL, RFX3, ADCY10,
DDX47, COL28A1, MIR378H, BCAS4, RN7SL297P, LINC02869, MIR6827, IRF1, NSD3, ALCAM, KIAA0513, LIFR-AS1, ACSL1, SRD5A3, MIR3189, LEO1, LAMB1, MIR6740, PLCB1, DBF4, PLEKHA8, RNU6-1010P, TAGLN2, PDZD8, HOXA3,
KLHL5, CFAP276, NIPAL2, SLC25A40, FKBP14, MIR4668, G3BP1, LINC02518, BMF-AS1, GULP1, H4C6, RNU6-145P, AFTPH, CLCN3, NEK1, ELAPOR1, RN7SL329P, DDB2, SLC45A3, TSPAN12, RNU6-1098P, USP10, RN7SL2, FBXO28, PYGB,
RNU6-19P, RMI1, TNK2-AS1, FOXO3, MIR4295, RN7SL19P, HNRNPK, PCMTD1, MIR4466, RNU6-1250P, MIR3650, RNU6-769P, LPP-AS1, KRAS, MIR3685, ABHD11, SCGN, CPD, LINC02399, MBOAT2, LINC01619, JTB, H1-1, MIDEAS, LINC00222,
POLR3GL, TUFT1, PIP, SCNN1A, LINC00511, RNU6-1281P, LINC00322, PLA2G6, CDC37L1-DT, ANKRD1, MIR5009, MIR554, CDC37L1, NCOA4, TCIM, ZNF507, LINC02454, ARL15, H2AJ, TMCC3, TRAFD1, ANKRD34A, GDF15, RNU6-247P, ARHGAP26-AS1,
HSPA4, REPS1, CACUL1, C3orf52, RNU6-189P, APP, MGP, SIPA1L2, CD59, LEMD1-AS1, MPZL3, SPATA6L, RNA5SP371, FURIN, TRGJP1, C9orf152, LINC01447, HIVEP1, RNU6-1111P, FYB2, MIX23, H1-6, RN7SL108P, HNRNPA3, RNU4-18P,
MIR1275, KRT80, CARINH, RFX3-DT, BORCS6, MIR4444-1, B4GALT1-AS1, BBIP1, SPESP1, FAM162A, GLRX5, CDK1, RN7SL607P, MIR331, SCARNA13, SHOC2, FRK, DCST1-AS1, FRY-AS1, MRPS18A, RNU6-681P, RN7SL382P, DLGAP1-AS2, FRAT1, TMBIM1,
MYC, RNU6-547P, SNORD17, LINC01762, RNU2-58P, DHRS7, CADPS2, LINC03042, MLXIP, TFAP2A-AS1, REXO2, RNU6-1035P, ARID1B, PEDS1, SPAG6, ZPLD1, BTG2, DNAAF2, BTG1, PEDS1-UBE2V1, LEKR1, BTG2-DT, MIR618, ALKBH1, CCNG2,
RNU6-238P, RNY3P1, GGCT, SLIRP, B4GALT1, LYZ, CD302, HSDL2-AS1, LINC01553, MIR6510, SNHG10, RNU6-740P, H4C16, HMGCR, KLRK1, CHTOP, TMEM167B, LINC01273, SCD, NTN4, ATAD2, MIR6773, LINC00970, LNPEP, BCL10,
FAM13C, PIPOX, MIR101-2, EZR-AS1, MYL12B, TMEM14EP, DEPDC1B, PYGL, RNA5SP278, TRGJP, TEDDM1, SPATA2, CAPN8, DNAJC12, NEK7, ID1, RN7SL683P, VDAC1, NDRG1, CFAP45, TPM1, ARHGEF37, HOXA7, MYOF, KIAA1958,
MIR4259, H4C3, PLPP6, NFE2L2, BAZ2B, KRABD1, LINC01641, C5, RN7SL734P, RNA5SP450, AGPS, ESRP2, ZNF395, CSNK1A1, HOXC5, ACSS3, TOR1AIP1, ATP13A3, ABLIM1, FBXO38, TPM1-AS, TARBP1, ADAM15, ABHD10, EEF2K,
SCIMP, MIR3193, NTAQ1, PGAP3, ZBTB7B, ATP13A3-DT, EZR, PLAAT3, RNU6-430P, BMP4, TBC1D9, FCHO2, TOR1AIP2, STK39, LTA4H, SNORD125, MIR4491, PLEKHS1, RALGAPA1, DECR1, RNU6-1322P, TACR2, WIPI1, PIP5K1A, RNU4-1,
CAND1, ACVR1, RN7SL577P, S100A13, C15orf62, HEXB, LINC01214, MIR573, RNU7-79P, PTRH2, RN7SL200P, C1orf21, FGD6, CRTC2, FOXN3-AS1, WWOX-AS1, VEZT, H1-2, THAP9, ANP32A, RNF19A, SLC9A8, PTPN14, LGALS3, RNU6-491P,
SRSF10, ZRANB1, RNU6-838P, RFESD, MAL2, ABCA1, CASC11, RN7SKP11, MSL1, THAP9-AS1, TRIT1, RNU6-1051P, LINC01714, SERP2, TRGV10, RNU6-532P, SIDT1, SCARNA2, NHERF1, VPS72, PHF12, LINC02482, MIR3615, MIR615, TCF7L2,
SIK3, RNU6-492P, YEATS4, ABTB2, VMP1, RASSF6, BICDL3P, SEC31A, JAG1, DTD2, ROCK2, GNAQ, CXXC5-AS1, TMEM59, TCEANC2, SNX27, RN7SL126P, RNA5SP88, RN7SKP226, NFKBIA, UPP2, DEGS1, RNY3P14, GAPLINC, MIR4781,
CHCT1, RPRD1B, TMEM63A, RNU6-487P, DAPK1, TTI1, DLEU1, U2SURP, PAQR9, CCDC85C, TXNRD1, RNU4-38P, PAQR9-AS1, ARHGEF38, MIR454, RNU7-11P, ARIH1, ENC1, GTPBP1, RNU6-344P, STRN3, MTBP, MRPL13, RNU6-929P, TMEM202-AS1,
SLC22A23, CABLES1, CCDC34, TNK2, CPEB4, DCST1, HEY2, ADAM9, DCST2, RNU6-360P, HSBP1, UBAP1, FNBP1, MIR16-2, FOXF2-DT, TM2D2, CHKA, NBN, UHRF2, RNU4-51P, RNU6-433P, MIR15B, NEK10, RNU4-2, LINC00520,
WDR89, LIN7A, ALOX15B, LINC01948, AP3S2, TERF2, RNA5SP324, VDAC2, MAB21L3, GNA12, GRHL1, RN7SL531P, PPP2R2A, LPP-AS2, CXXC5, PITPNC1, ABCA5, LINC01094, C1S, GASK1B-AS1, MANSC1, CLIP1-AS1, CDK5RAP3, RBL2, PNRC2,
SHROOM1, MRPS10, PLEKHA6, AP4S1, RNU6-435P, NR1H3, ACAD11, GCHFR, RNU6-1153P, MIR3173, PLEKHM3, CD36, MIR1538, PICALM, RAD21-AS1, FERMT2, CYP24A1, CLDN10-AS1, MESP1, ACP2, UBE2N, RIPOR3, RASGRF2-AS1, CA12, ID2,
RN7SL35P, MIR30B, ADSS2, SCARNA18B, RASGRF2, MAFK, GUCY1A1, CTXN3, NFAT5, MAP3K1, TAOK3, CTNNAL1, ERP27, MIR3610, ATOSA, ZNF775, TMIGD1, TFAP2A, RAD21, CCDC117, MIR30D, EHD4-AS1, SPRY1, LINC01093, SLC6A6
